MEF2D (myocyte enhancer factor 2D)
Homo sapiens, ChEA3 tissue library, adipose

Content: genes co-expressed with the factor in samples of this tissue

Co-expressed genes (300):
ZNF142, PHF2, CAMTA2, HNRNPUL1, SRRM2, ZMIZ1, ANKRD11, MLXIP, ARHGAP1, GPATCH8, SP2, PHF21A, MTCL2, ATN1, POM121, KDM2A, ATXN2L, NFIX, ZFP36L1, POLR2A, CDC42BPB, MAP4, BICRA, PACS1, SAMD4B,
ADGRA2, ZHX2, SYNGAP1, SRCAP, CREBBP, POM121C, RERE, MAML1, LARP1, CNOT3, BAZ2A, NPIPA1, MNT, WASF2, SETD1B, NUP214, SETD1A, NFIC, SETD5, ARHGEF10, GGA3, SMARCC2, ARHGAP17, KMT2D, EP300,
NCOA6, PRR12, MED12, SEC16A, BRD4, MRTFA, GATAD2B, USP36, FAM193A, SLIT3, SPEN, AEBP1, FBXL7, CUX1, PDE4A, ARID1A, HCFC1, SKI, PRRC2B, NCOR2, DVL3, HSPG2, CSNK1D, PKD1P6, SCAF4,
SIN3A, PITPNM2, SYVN1, FBRS, PRRC2A, PHF12, BCL9L, PCDH1, PCDHGB7, PML, WWC3, SUPT6H, HDAC7, LTBP3, WIPF2, SNX33, SFSWAP, ERC1, TAF4, GIT1, ZMIZ2, PPP1R13B, MBD6, MED15, SAFB2,
RNF44, ZNF592, TNS2, ABR, CCDC97, PROSER3, GARRE1, CRTC1, WDTC1, BCL9, ZBTB7A, ECE1, KANSL1, KMT2E, ZNF384, TCF7L2, ELF4, SPRED2, MLLT6, CRTC2, YLPM1, SRRM1, SLC9A1, ARHGAP35, BRPF3,
ACVR1B, TCF7L1, EHD2, ATXN2, EHBP1L1, DIDO1, WWP2, SSBP3, PLXND1, TMEM63A, MAP2K7, RIPOR1, CREB3L2, ZNF362, TSC2, RAI1, LENG8, AUTS2, TTC7A, SNRNP200, KLC1, TNPO2, SF1, BAHCC1, CTIF,
KANK2, MAML3, LAMB2, DLGAP4, STXBP1, HECTD4, ARHGEF1, C2CD2L, KANSL3, DAAM2, BCOR, BRD2, DNM2, KMT2B, EP400, ZNF213, PODN, ACTMAP, PCNT, NOL4L, PRKD2, ZCCHC14, RNF214, ACTN4, EPS15L1,
MDC1, TAF3, SMG7, TNRC18, PTPN23, PHACTR4, MICAL3, CNOT12, RAPGEF1, TIMP2, KAT6B, CHERP, ZNF276, MAMLD1, EPN2, ARHGEF17, OSBPL2, FGFR1, PCSK7, MAU2, BRD1, ZNF703, TMEM8B, MPRIP, MYADM,
CBFA2T2, SERPING1, CYTH3, PXN, RBPMS, MINK1, FOXP4, ATF6B, ZNF532, CIZ1, ACIN1, RUSC2, MLLT1, WNK1, TPCN1, CBFA2T3, LIMS2, GABBR1, ERF, NR1D1, FHIP2B, TICAM1, GSE1, MED25, BCORL1,
DPF2, KCTD10, NFE2L1, VPS39, PRDM2, PRPF8, DCLK2, NDST2, PEAR1, RELA, LRCH4, UBN1, PEAK1, PLEKHM1, ERICH1, GAB2, RILPL1, TJP1, CCDC120, RP11-206L10.2, TRPV1, MARK4, GIGYF1, CEP164, KMT2A,
TLN1, ZNF609, MRNIP, ITGB4, KLF2, NOTCH3, FAM120B, BICRAL, ARHGEF5, ATP11A, CDC42BPA, TBC1D17, ZNF865, KLF7, SOX13, IGF1R, SF3A1, PER1, ZNF618, TMEM131, NUMA1, TENT4A, PHLDB1, PATL1, AC138969.4,
IFFO1, LAMP1, DCAF5, MAST2, DENND4B, ADGRL1, MED14, GLG1, ULK1, ARHGEF11, CMIP, TNRC6A, DAB2IP, HYPK, NSUN5P1, SIN3B, PHF8, SAP130, SUPT5H, ZBTB4, MYO18A, NRIP2, NCKAP5L, TTC28, OTUD5
